Phenotype: absent external nares
Species: Mus musculus
Database: Mouse Genome Informatics, Mammalian Phenotype annotations of single-gene genotypes
Description: absence or failure to form both of the anterior openings to the nasal cavity
Identifier: MP:0013791
Synonyms: absent anterior nares; absent nostrils
Parent terms: is a abnormal external nares morphology

Genes whose perturbation gives this phenotype (2):
- Pax6 (paired box 6): Pax6<Coop>/Pax6<Coop> PMID:11062307
- b2b383Clo: b2b383Clo/b2b383Clo
